Compound: PD089603
Species: Homo sapiens
Database: Probes & Drugs

Targets (7):
- ADRA1A (adrenoceptor alpha 1A): biochemical pActivity 6.66
- HTR2B (5-hydroxytryptamine receptor 2B): biochemical pActivity 6.17
- HTR2A (5-hydroxytryptamine receptor 2A): biochemical pActivity 6.89
- DRD2 (dopamine receptor D2): biochemical pActivity 7.49
- ADRA1B (adrenoceptor alpha 1B): biochemical pActivity 6.66
- SLC6A4 (solute carrier family 6 member 4): cellular pActivity 7.58
- ADRA1D (adrenoceptor alpha 1D): biochemical pActivity 6.66
